# G1 to G0 transition (GO:0070314)

Organism: Mus musculus
Source: miEAA, GO Annotations indirect mature

microRNAs (9):
mmu-miR-137-3p, mmu-miR-214-3p, mmu-miR-26a-5p, mmu-miR-3087-3p, mmu-miR-3470b, mmu-miR-425-5p, mmu-miR-484, mmu-miR-5123, mmu-miR-92a-3p
